Organism: Mus musculus
Source: miEAA, GO Annotations indirect mature

microRNAs (33):
mmu-miR-1195 mmu-miR-802-5p mmu-miR-876-5p mmu-miR-139-5p mmu-miR-1930-5p mmu-miR-466o-3p mmu-miR-1950 mmu-miR-3073a-5p mmu-miR-448-5p mmu-miR-145a-5p mmu-miR-337-3p mmu-miR-3089-5p mmu-miR-1199-5p mmu-miR-5135 mmu-miR-759 mmu-miR-466p-3p mmu-miR-124-3p mmu-miR-686 mmu-miR-1896 mmu-miR-691 mmu-miR-3079-3p mmu-miR-470-5p mmu-miR-125b-2-3p mmu-miR-466c-3p mmu-miR-9-5p
mmu-miR-3082-5p mmu-miR-370-3p mmu-miR-350-3p mmu-miR-466m-3p mmu-miR-466b-3p mmu-miR-186-5p mmu-miR-433-3p mmu-miR-1b-5p

microRNA set: small ribosomal subunit rRNA binding (GO:0070181)
